Set: Spastic diplegia infantile type
Species: Homo sapiens
Database: Enrichr library Rare Diseases AutoRIF ARCHS4 Predictions
Set type: genes associated with a disease
Resource: https://amp.pharm.mssm.edu/geneshot/

Genes (200):
ADAM11, AK5, ALDOC, ARFGEF3, ARHGAP1, ASPH, ASPNAT, ATP1A3, ATP1B1, ATP2B2, ATP6AP2, ATP6V0A1, ATP6V1E1, BACE1, BCL2L2, BSN, BTBD8, CA8, CALM1, CAMK2A, CAMK2N1, CAMSAP2, CBX6, CCK, CD59,
CD63, CD99L2, CDC42BPA, CDC42BPB, CEND1, CFC1, CHGB, CHN1, CHRM1, CMTM4, CNP, CNTN1, COBL, CPE, CPLX2, CPNE3, CYSTM1, DBNDD2, DEPP1, DLG4, DLGAP1, DNAJC6, DNM1, DSTN, DYNC1I1,
EDIL3, ELL2, ENPP2, EPB41L1, EPB41L3, FAIM2, FAM163B, FAP, FBXL16, GABRA1, GABRG2, GAD2, GLRB, GLS, GNAO1, GPR119, GPRC5B, GPX3, GRIN1, HCN2, HIGD1A, HPCAL4, IDS, IGIP, KCNA2,
KCNC1, KCNJ4, KCNJ9, KCNMA1, KIF1A, KIF5A, LAMP2, LGI3, LIMCH1, LRP11, LYNX1, MAP1A, MAP4, MAP7D2, MBNL2, MBP, MRAS, MTURN, MYO5A, NAA20, NCDN, NCEH1, NCKAP1, NCS1, NDRG4,
NGEF, NPTN, NPTX1, NPTXR, NRSN2, PACSIN1, PAM, PAPSS2, PARM1, PCDHGC5, PCP4, PCSK2, PDK4, PEMT, PEX5L, PHYHIP, PLEKHB1, PLPPR4, PNMA8B, PPP2R2C, PPP4R4, PREPL, PRKAR1B, PRKCE, PRKCG,
PRNP, PSD, PSD3, PTPRN, PTPRN2, PVALB, QDPR, QPCT, RAP1GAP, RAPGEF4, RASGRF1, REEP5, RFX6, RGS4, RIN2, RPH3A, RTN4, SCAMP5, SCG3, SCG5, SCGB2A1, SCGN, SECISBP2L, SEPTIN4, SERINC3,
SERPINI1, SEZ6L2, SH3GL2, SHTN1, SLC12A5, SLC17A7, SLC1A2, SLC22A17, SLC25A23, SLC30A8, SLC6A17, SLC7A2, SLC7A8, SLC8A2, SNAP25, SNAP91, SNCB, SNCG, SNPH, SORT1, SPOCK3, SPRYD3, SPTBN4, SSR4, ST8SIA3,
STX1A, STXBP1, SULT4A1, SV2B, SYN1, SYN2, SYP, SYT7, TM4SF4, TMEM151A, TMEM176B, TOLLIP, TOM1L2, TPPP, TSPAN7, TTR, TUBB4A, UNC13A, VSNL1, VWA5B2, WFS1, WSB2, YWHAG, YWHAH, ZNF365
